# glucose 6-phosphate metabolic process

Organism: Mus musculus
Source: Gene Ontology annotations
Aspect: biological process
Evidence codes: IBA biological aspect of ancestor; IDA direct assay; IEA electronic annotation; IMP mutant phenotype; ISO sequence orthology; ISS sequence or structural similarity

The chemical reactions and pathways involving glucose 6-phosphate, a monophosphorylated derivative of glucose with the phosphate group attached to C-6.

Genes annotated directly (11):
- G6pc3 (glucose 6 phosphatase, catalytic, 3): involved in, ISO; IEA
- Hkdc1 (hexokinase domain containing 1): involved in, ISS; IBA; IEA; ISO
- Hk2 (hexokinase 2): involved in, ISS; IBA; ISO; IEA
- G6pd2 (glucose-6-phosphate dehydrogenase 2): involved in, ISS; ISO
- Gpi1 (glucose-6-phosphate isomerase 1): involved in, IDA PMID:6767907; IBA; ISO; IEA
- Gck (glucokinase): involved in, IBA; ISO; IEA
- Nfe2l1 (nuclear factor, erythroid derived 2,-like 1): acts upstream of or within, IMP PMID:25041126
- Hk1 (hexokinase 1): involved in, ISS; IBA; ISO; IEA
- G6pdx (glucose-6-phosphate dehydrogenase X-linked): involved in, ISS; ISO
- G6pc1 (glucose-6-phosphatase catalytic subunit 1): acts upstream of or within, IMP (occurs in liver) PMID:8640227; IMP (occurs in metanephros) PMID:8640227 | involved in, ISO; IEA
- Hk3 (hexokinase 3): involved in, ISS; IBA; ISO

Further genes annotated to more specific terms (14):
- Acacb (acetyl-Coenzyme A carboxylase beta)
- H6pd (hexose-6-phosphate dehydrogenase (glucose 1-dehydrogenase))
- Pgd (phosphogluconate dehydrogenase)
- Pgls (6-phosphogluconolactonase)
- Prps1 (phosphoribosyl pyrophosphate synthetase 1)
- Prps1l3 (phosphoribosyl pyrophosphate synthetase 1-like 3)
- Prps2 (phosphoribosyl pyrophosphate synthetase 2)
- Rbks (ribokinase)
- Rpe (ribulose-5-phosphate-3-epimerase)
- Rpia (ribose 5-phosphate isomerase A)
- Shpk (sedoheptulokinase)
- Taldo1 (transaldolase 1)
- Tkt (transketolase)
- Tktl2 (transketolase-like 2)

Identifier: GO:0051156
Synonyms: glucose 6-phosphate metabolism
Parent terms: is a organophosphate metabolic process; is a carbohydrate derivative metabolic process
Child terms with annotated genes: pentose-phosphate shunt (16)
